# hypopharyngeal lobe

Organism: Drosophila melanogaster
Source: FlyBase phenotype annotations (phenotypic class, or the anatomical structure affected)

Protuberance of the procephalon that marks the rudimentary third (intercalary) head segment (Hartenstein, 1993). It first becomes apparent at stage 11 of embryogenesis. This lobe bears the primordium of the posterior pharyngeal sense organ (hypopharyngeal organ) (Jurgens and Hartenstein, 1993).

Genes whose perturbation gives this phenotype (1):
- kn (knot): kn<KN4> PMID:10704845

Identifier: FBbt:00001863
Parent terms: is a developing material anatomical entity; part of embryonic/larval foregut
